# broad specificity neutral L-amino acid:basic L-amino acid antiporter activity

Organism: Gallus gallus
Source: Gene Ontology annotations
Aspect: molecular function
Evidence codes: IEA electronic annotation

Enables the transfer of a solute or solutes from one side of a membrane to the other according to the reaction: basic L-amino acid(in) + neutral L-amino acid(out) = basic L-amino acid(in) + neutral L-amino acid(out).

Genes annotated directly (1):
- SLC7A9 (solute carrier family 7 member 9): enables, IEA

Identifier: GO:0180009
Synonyms: neutral L-amino acid:cationic L-amino acid antiporter activity; neutral L-amino acid:dibasic L-amino acid antiporter activity; neutral L-amino acid:positively-charged polar L-amino acid antiporter activity
Parent terms: is a basic amino acid transmembrane transporter activity; is a neutral L-amino acid transmembrane transporter activity; is a antiporter activity
